Organism: Homo sapiens
Source: Harmonizome dataset NURSA Protein Complexes
Set type: protein complex
Association: protein-protein complex associations by identification of protein in complex recovered using IP-MS
Measurement: protein complex by immuno-precipitation followed by mass spectrometry

Genes (112):
ACTG1 ACTG2 AHNAK ARFGEF2 CCAR2 CCT2 CCT3 CCT5 CEP152 CKAP5 CNOT1 CNOT9 CPSF6 CSF1R CTNND1 DDX39A DDX5 DHX9 DIDO1 DNAJB11 DNM2 DSP EEF1A1 EEF1A2 EEF1G
EIF4A3 FASN FLII FLNA GAPDH GATAD2B GCN1 GIGYF2 GMIP GPI GTF2I HAUS1 HAUS3 HAUS5 HAUS6 HAUS8 HLTF HNRNPK HNRNPU HSP90AA1 HSP90AB1 HSP90B1 HSPA1B HSPA1L HSPA2
HSPA5 HSPA6 HSPA8 HSPB1 HSPD1 IGFBP3 IRF2BP2 KIF22 KIF23 KIF2C KIFC1 KPNB1 LMNA LRRFIP1 LRRFIP2 MARS1 MTA2 MYH11 MYH9 NACC1 NCOR2 NDRG1 NELFB NUCLEOLIN OCRL
PANK4 PARP1 PCBP1 PHGDH PSMD2 PTBP1 RACGAP1 RAD50 RARS1 RBBP5 RHOBTB1 RPLP0 RUFY1 RUVBL1 SEPTIN9 SERPINI1 SHMT1 SNW1 SPATS2 STIP1 SYMPK TCOF1 TONSL TRIM21 TRIM28
TUBA1C TUBA3E TUBB TUBB2A TUBB4B TUBB6 UBA52 VIM WRNIP1 YWHAG ZC3H14 ZNF839

Gene set: BL4651 (KIF22)
